Organism: Mus musculus (genes given as human orthologs)
Source: Harmonizome dataset MPO Gene-Phenotype Associations
Set type: phenotype
Association: gene-phenotype associations from phenotyping studies of knockout mice
Measurement: association by various assays depending on phenotype

Genes (328):
PATZ1, PGR, NLRP3, CD247, CUX2, MCM9, MASTL, TP53BP1, SERPINB5, MAD2L2, FEN1, PIK3CB, POU3F3, RAF1, GTF2I, CDC20, POT1, MTOR, SP2, HDAC1, CBX2, NCOA3, CSPG4, MCM8, AIRE,
KDM8, CIRBP, CERT1, RPA1, LIMS1, TJP2, SOD1, XBP1, MDM2, TSG101, BRCA1, MIS18A, FBLIM1, NKX3-2, PARG, GLRX3, MCM4, SALL4, MDM4, FOXM1, DOT1L, AATF, PDCD1, EYA1, C1QBP,
ID1, HSPB1, MORF4L1, GPX1, KIF14, INCA1, GATA4, SUZ12, RECQL, CDK11A, SMG1, ATF6, HAT1, RBM3, ITGA11, TOPBP1, MRE11, DDR2, A1CF, DIDO1, TP53, PTTG1, NRP2, KAT2A, MYC,
KDM4B, HTT, C3, PAK4, LIG1, EP300, ITGB1, PHC2, LZTS1, NRF1, NOS3, VHL, MMP14, TLN2, ESPL1, SIRT2, PTP4A2, SEL1L, PTPN11, UBR5, NFE2L2, HAND1, PSME3, VDR, TBXT,
CTNND1, GNB1, STIP1, GNPNAT1, GABPA, STAG1, LMNA, AEBP1, PDGFRB, KMT2A, NBN, PDS5B, BIRC6, YWHAE, TLR2, ZBTB17, RBX1, FENDRR, TICAM1, SIRT6, JUND, PTK2, LIG4, CRLF2, PAXIP1,
PXDN, PER2, GLRX, HIF1A, ATM, IL17C, RNASEH2B, COMMD3-BMI1, SHH, HELLS, RAD50, LTB4R, OGT, PRKCQ, KIF18A, XRCC6, RNF8, HDAC3, TGIF1, UIMC1, FAT4, KMT2C, UTF1, CUL4B, CDK7,
RAD54L2, CRIPTO, CD151, RAPGEF2, ERI1, CLPP, FOXD3, TSN, PIK3C3, CEBPB, TNRC6A, PKHD1, PGGT1B, MMP13, GMNN, HIPK2, PA2G4, UBC, IRS1, CIB1, BMPR1B, DCLRE1A, BARX1, TPT1, DNMT1,
CCR2, CTC1, FGFRL1, FN1, HDGFL2, CUL4A, PYGO2, ECSIT, DICER1, CCNDBP1, APEX2, SPTBN1, PRMT6, SSBP3, TNFSF14, BPTF, CEBPA, NKX2-5, CHEK1, CDK2, CD34, ZMIZ1, COPS5, DNM1L, ELOA,
MCM10, NOTCH2, TERT, RXRA, CAV1, H2AX, STAT6, SERTAD2, PLRG1, PHB2, MED31, PRDX1, CHI3L1, CACFD1, MAP2K5, NR1I2, ATF4, HUS1, IL6R, PTGES3, HGF, CD74, FNTB, CDKN1B, WASL,
TIAM1, NOL3, JUN, SLC7A11, DCAF1, GADD45GIP1, GLI2, ATMIN, PAX1, ERCC1, DCBLD2, PRPF19, FERMT1, RAD51, COQ7, POLB, PPP5C, TOP1MT, SLC26A2, GIPC1, TRAIP, SIX1, CHD7, RPL29, RIF1,
SKIL, WNT2, BUB1, DSG2, NTAN1, SMAD4, KLF6, MDC1, PPARD, PTPMT1, GAS6, E2F3, NOA1, KITLG, PPP1R13L, TASP1, FNDC3B, MUS81, TP63, FZR1, SMARCAL1, MED1, BTRC, PAX3, TLR7,
RICTOR, WNT6, FAH, RNF7, BRD2, GCLC, YBX1, CCNF, PTHLH, NCOA6, METAP2, G3BP1, KSR1, ZBTB7C, ITGB3, ARHGAP1, MAP3K7, CD44, TXNRD2, SLC20A1, REG1B, TADA3, BRCA2, MGAT3, NPM1,
DPH1, INSM1, MAPK3, TNF, CCN2, SETDB1, MIF, TERF1, ENPP2, SESN2, LMNB1, PAK1IP1, CXCL10, PIK3CA, NFYA, RHEB, PARP1, YY1, TPX2, GNL3, PROX1, IGF2BP1, BMPR1A, PURA, DDX17,
LATS2, ZFP36L1, TXNRD1

Set: decreased cell proliferation
reduction in the expansion rate of a cell population by cell division (Mammalian Phenotype Ontology, MP_0000352)
Link: http://www.informatics.jax.org/searches/Phat.cgi?id=MP:0000352
